Organism: Homo sapiens
Source: Harmonizome dataset DISEASES Text-mining Gene-Disease Association Evidence Scores
Set type: disease
Association: gene-disease associations from automated text-mining of biomedical literature
Measurement: association by text-mining

Genes (49):
- IFITM2 (interferon induced transmembrane protein 2)
- DPT (dermatopontin)
- DDT (D-dopachrome tautomerase)
- CPNE6 (copine 6)
- BCAP29 (B cell receptor associated protein 29)
- IPO5 (importin 5)
- RP1L1 (RP1 like 1)
- CTSC (cathepsin C)
- DSE (dermatan sulfate epimerase)
- ATL2 (atlastin GTPase 2)
- PRAMEF20 (PRAME family member 20)
- CAPN1 (calpain 1)
- HIVEP3 (HIVEP zinc finger 3)
- KERA (keratocan)
- POLK (DNA polymerase kappa)
- CFAP74 (cilia and flagella associated protein 74)
- FBLN1 (fibulin 1)
- FBN1 (fibrillin 1)
- TTR (transthyretin)
- NAA50 (N-alpha-acetyltransferase 50, NatE catalytic subunit)
- PER1 (period circadian regulator 1)
- WIPF2 (WAS/WASL interacting protein family member 2)
- LAMA3 (laminin subunit alpha 3)
- NDUFS3 (NADH:ubiquinone oxidoreductase core subunit S3)
- ADD1 (adducin 1)
- SRCIN1 (SRC kinase signaling inhibitor 1)
- LOXL1 (lysyl oxidase like 1)
- EPB41 (erythrocyte membrane protein band 4.1)
- ABCG1 (ATP binding cassette subfamily G member 1)
- CYCS (cytochrome c, somatic)
- LEFTY1 (left-right determination factor 1)
- HLA-DMA (major histocompatibility complex, class II, DM alpha)
- CREM (cAMP responsive element modulator)
- BMPR2 (bone morphogenetic protein receptor type 2)
- NDUFS4 (NADH:ubiquinone oxidoreductase subunit S4)
- CALD1 (caldesmon 1)
- FYN (FYN proto-oncogene, Src family tyrosine kinase)
- ITGAM (integrin subunit alpha M)
- BSG (basigin (Ok blood group))
- LGALS1 (galectin 1)
- PER2 (period circadian regulator 2)
- FLNA (filamin A)
- AAAS (aladin WD repeat nucleoporin)
- MMD (monocyte to macrophage differentiation associated)
- EDNRA (endothelin receptor type A)
- BCHE (butyrylcholinesterase)
- F7 (coagulation factor VII)
- PROS1 (protein S)
- CASP9 (caspase 9)

Gene set: eye accommodation disease
